# autosomal recessive nonsyndromic deafness 30

Organism: Rattus norvegicus
Source: Alliance of Genome Resources disease annotations
Evidence codes: IEA electronic annotation

An autosomal recessive nonsyndromic deafness that is characterized by prelingual onset with severe to profound, stable hearing loss and has material basis in mutations in the MYO3A gene on chromosome 10p12.1.

Associated genes (1):
- Myo3a (myosin IIIA): implicated via orthology, IEA based on MYO3A (Hsa), Myo3a (Mmu)

Identifier: DOID:0110489
Synonyms: autosomal recessive deafness 30; AUTOSOMAL RECESSIVE NONSYNDROMIC HEARING LOSS 30; DFNB30; MYO3A-RELATED CONDITION
Parent terms: is a autosomal recessive nonsyndromic deafness
